# ERF9 binding targets

Organism: Arabidopsis thaliana
Source: Plant Cistrome DAP-seq (O'Malley et al. 2016)
Assay: DAP-seq on native, methylated leaf genomic DNA
Peaks: 1455
Target rule: peak summit from 1,000 bp upstream to 200 bp downstream of the gene start

Genes with a peak near their start (542):
2-Cys Prx B, AAE14, AAE5, AAP8, ABCB12, ABCG8, ABO5, ACI1, AFH14, AGL39, AGL96, AGO3, AGP23, AKINBETA1, AKN2, AKR2, ALKBH2, AMT1;3, ARR6, ASA2, ASHR2, AT1G01453, AT1G02370, AT1G02965, AT1G04445,
AT1G04778, AT1G04930, AT1G04945, AT1G11540, AT1G11630, AT1G11640, AT1G11930, AT1G11940, AT1G12030, AT1G12630, AT1G13610, AT1G13820, AT1G14225, AT1G14345, AT1G14780, AT1G15150, AT1G15230, AT1G15240, AT1G15530, AT1G15540, AT1G15810, AT1G15900, AT1G16650, AT1G18270, AT1G18680,
AT1G20100, AT1G20110, AT1G20290, AT1G20300, AT1G20480, AT1G20490, AT1G23390, AT1G24310, AT1G26100, AT1G27050, AT1G27135, AT1G27590, AT1G27880, AT1G30130, AT1G33110, AT1G33250, AT1G36980, AT1G47497, AT1G47900, AT1G48200, AT1G48210, AT1G48570, AT1G48750, AT1G51370, AT1G51570,
AT1G51580, AT1G52750, AT1G53325, AT1G53330, AT1G53780, AT1G54930, AT1G55880, AT1G55890, AT1G56180, AT1G61920, AT1G63980, AT1G64107, AT1G65070, AT1G65080, AT1G65230, AT1G65240, AT1G66820, AT1G68200, AT1G71180, AT1G71370, AT1G71530, AT1G71850, AT1G72270, AT1G72530, AT1G72790,
AT1G73050, AT1G73320, AT1G74330, AT1G74780, AT1G74929, AT1G75000, AT1G76880, AT1G78265, AT1G78910, AT1G78990, AT1G78995, AT1G79870, AT1G80325, AT1G80720, AT2G01010, AT2G01020, AT2G01021, AT2G01023, AT2G01480, AT2G02061, AT2G02370, AT2G02400, AT2G02410, AT2G04090, AT2G07687,
AT2G07981, AT2G13440, AT2G15630, AT2G17630, AT2G19630, AT2G20360, AT2G21130, AT2G21690, AT2G21700, AT2G21780, AT2G22270, AT2G23390, AT2G23672, AT2G24060, AT2G24395, AT2G25760, AT2G25800, AT2G28600, AT2G30560, AT2G31018, AT2G32600, AT2G33180, AT2G33550, AT2G34530, AT2G34970,
AT2G35920, AT2G37310, AT2G37320, AT2G38330, AT2G41120, AT2G41130, AT2G41225, AT2G41760, AT2G41905, AT2G42770, AT2G42780, AT2G44255, AT2G44630, AT2G44640, AT2G45315, AT2G45460, AT2G46308, AT2G46915, AT2G48080, AT3G01360, AT3G01620, AT3G01630, AT3G01705, AT3G01720, AT3G01740,
AT3G02420, AT3G02430, AT3G02645, AT3G02740, AT3G02930, AT3G03890, AT3G04650, AT3G05570, AT3G05937, AT3G06570, AT3G07910, AT3G08630, AT3G08640, AT3G09410, AT3G09430, AT3G10030, AT3G10526, AT3G10680, AT3G10986, AT3G12502, AT3G15780, AT3G18190, AT3G18230, AT3G19630, AT3G21215,
AT3G23940, AT3G26130, AT3G26700, AT3G26720, AT3G27330, AT3G27340, AT3G27420, AT3G27700, AT3G28200, AT3G28330, AT3G28950, AT3G29300, AT3G41761, AT3G41762, AT3G41768, AT3G41979, AT3G42660, AT3G44140, AT3G44830, AT3G44950, AT3G45770, AT3G45880, AT3G48800, AT3G48810, AT3G49210,
AT3G50140, AT3G50270, AT3G50790, AT3G51560, AT3G51570, AT3G52105, AT3G52860, AT3G54630, AT3G55680, AT3G55690, AT3G57700, AT3G58140, AT3G58600, AT3G58610, AT3G58660, AT3G58795, AT3G59068, AT3G59470, AT3G60200, AT3G60410, AT3G61010, AT3G61560, AT3G63400, AT4G01328, AT4G02370,
AT4G02760, AT4G02820, AT4G03100, AT4G03610, AT4G04925, AT4G05090, AT4G07950, AT4G10950, AT4G11870, AT4G13720, AT4G16748, AT4G17760, AT4G18460, AT4G18465, AT4G21770, AT4G21780, AT4G25410, AT4G26310, AT4G26542, AT4G29310, AT4G30250, AT4G31010, AT4G33355, AT4G33930, AT4G33940,
AT4G34265, AT4G34310, AT4G37380, AT4G38670, AT4G38825, AT4G39700, AT4G39930, AT5G01170, AT5G01910, AT5G02615, AT5G03560, AT5G03660, AT5G04970, AT5G05370, AT5G06280, AT5G09560, AT5G10340, AT5G10700, AT5G10710, AT5G11230, AT5G14011, AT5G14720, AT5G15070, AT5G16235, AT5G16340,
AT5G16375, AT5G16860, AT5G17070, AT5G17560, AT5G18180, AT5G18210, AT5G19050, AT5G19840, AT5G19900, AT5G20660, AT5G21020, AT5G22870, AT5G23250, AT5G25800, AT5G26330, AT5G27970, AT5G27980, AT5G38212, AT5G38370, AT5G40645, AT5G40660, AT5G40670, AT5G41940, AT5G43245, AT5G43960,
AT5G44540, AT5G45200, AT5G45630, AT5G46380, AT5G46390, AT5G47030, AT5G48590, AT5G49138, AT5G49555, AT5G50860, AT5G51770, AT5G51900, AT5G51920, AT5G53800, AT5G53850, AT5G55060, AT5G55505, AT5G55508, AT5G55580, AT5G55610, AT5G59770, AT5G60460, AT5G60548, AT5G60840, AT5G61490,
AT5G62080, AT5G62200, AT5G62650, AT5G62930, AT5G64320, AT5G67010, AT5G67020, AT5G67411, ATMIN7, ATPC2, ATRER1C1, B73, BAT1, BSK1, CAT5, CBSX4, CCS, CFM2, CINV1, CIPK18, CIPK7, CKX7, CLC-E, CNGC18, CPK16,
CSLB01, CXIP4, CYSB, DAU2, DHNAT2, DRS1, E2F3, EIF2, ELF7, emb1796, EMB2219, EMB2421, emb2737, EMB3143, ENODL17, ENODL19, ERF11, EXO84B, EXPA9, FAD5, FBA4, FDM1, FHIT, FKBP15-2, FOLT1,
FRI, FTRA1, GDI, GDU1, GEM, GlcNAc1pUT1, GLDP2, GLT1, GPP1, GRIK2, GS1, GSL1, HAG1, HDT4, HEB1, HKL1, HKL3, HLS1, HOS15, HP6, HSF1, HVA22K, HXK2, HXK3, ILP1,
IQD27, ISPF, KAT3, KDTA, KEA2, KRP2, LACS6, LBD11, LBD4, LHT7, LOH1, LPA3, LPPbeta, LRX3, LST8-1, MAA3, MAPKKK18, MED22B, MGT4, MIF3, MKK5, MRPL11, MS5, NAGS2, NAP7,
NDL1, NDPK2, NF-YC7, NPX1, NTRA, NTRB, NTT, NUP1, OFP12, ORP1A, OSM34, OTP43, PAP23, PDIL5-1, PDS1, PDV1, PDX2, PERK14, PEX13, PEX19-2, PHB3, PHB4, PHOT2, Phox4, PHT4;2,
PIN1, PIPK11, PLL1, PME2, PME3, PP2-A1, PP2-B1, PP2-B10, PP2-B11, PRA1.E, PRF5, PRMT10, PSAD-2, PSAH-1, PSB27, PTP1, PYL13, PYL7, RAPTOR1, RHA3A, ROPGEF12, ROS3, RPSAb, RS2Z32, RS31a,
RSW10, SDH2-2, SHW1, SIGF, SIP2, SK13, SK20, sks5, SMT1, SNRK2.4, SOS5, SPPL5, SRS2, STN8, STT3A, TEL2, TERT, TH1, Tic20-I, TIL1, TIM44-1, TIM9, TLP7, TMM, TMN1,
TMN7, TOM22-V, TOM40, TPS11, TRM25, TRXF1, TT5, TT8, UBP7, UCC3, UDG4, UMAMIT43-psi, VPS35C, WEE1, WRKY7, XXT4, ZIP3

Family: AP2EREBP
Product: erf domain protein 9
GEO sample: GSM1925113
